PMC10363146-41598 2023 38681 MOESM1 ESM.pdf-454-ARX ARX
Homo sapiens, Enrichr library Rummagene transcription factors

Study: PMC10363146
Set type: gene sets mined from supplementary tables of open-access papers
Resource: https://rummagene.com/

Genes (23):
- ANKRD34A (ankyrin repeat domain 34A)
- CDR2L (cerebellar degeneration related protein 2 like)
- CEP164 (centrosomal protein 164)
- CHML (CHM like Rab escort protein)
- CNTLN (centlein)
- CPXM2 (carboxypeptidase X, M14 family member 2)
- FCGR3A (Fc gamma receptor IIIa)
- FCGR3B (Fc gamma receptor IIIb)
- GABBR1 (gamma-aminobutyric acid type B receptor subunit 1)
- HSPG2 (heparan sulfate proteoglycan 2)
- ITGB4 (integrin subunit beta 4)
- LAMB2 (laminin subunit beta 2)
- LAPTM4A (lysosomal protein transmembrane 4 alpha)
- MCM6 (minichromosome maintenance complex component 6)
- MYCT1 (MYC target 1)
- NLGN3 (neuroligin 3)
- NOPCHAP1 (NOP protein chaperone 1)
- OAS3 (2'-5'-oligoadenylate synthetase 3)
- PPWD1 (peptidylprolyl isomerase domain and WD repeat containing 1)
- RFTN2 (raftlin family member 2)
- TACC3 (transforming acidic coiled-coil containing protein 3)
- TULP3 (TUB like protein 3)
- ZNF473 (zinc finger protein 473)
